Streptomyces venezuelae ATCC 10712: curated Gene Ontology annotations
Source: UniProt-GOA
Evidence codes: ISS sequence or structural similarity

aminodeoxychorismate synthase activity (molecular function, GO:0046820)
- cmlB (Aminodeoxychorismate synthase): enables, ISS
